# ARL 67156

Organism: Homo sapiens
Source: Probes & Drugs

Targets (4):
- ENPP1 (ectonucleotide pyrophosphatase/phosphodiesterase 1): biochemical pActivity 4.92; cellular pActivity 4.92
- ENTPD1 (ectonucleoside triphosphate diphosphohydrolase 1): inhibitor; biochemical pActivity 4.96
- ENTPD3 (ectonucleoside triphosphate diphosphohydrolase 3): biochemical pActivity 4.75
- NT5E (5'-nucleotidase ecto): cellular pActivity 6.35
